microtubule depolymerization
Xenopus laevis, Gene Ontology annotations

The removal of tubulin heterodimers from one or both ends of a microtubule.

Identifier: GO:0007019
Synonyms: microtubule disassembly; microtubule shortening
Parent terms: is a microtubule polymerization or depolymerization; is a protein depolymerization; is a supramolecular fiber organization
Child terms with annotated genes: cytoplasmic microtubule depolymerization (1); plus-end specific microtubule depolymerization (1)
Aspect: biological process
Evidence codes: IEA electronic annotation

Genes annotated directly (1):
- kif24.L (kinesin family member 24 L homeolog): acts upstream of or within, IEA

Further genes annotated to more specific terms (1):
- kif19.S (kinesin family member 19 S homeolog)
